transcription corepressor activity
Dictyostelium discoideum, Gene Ontology annotations

A transcription coregulator activity that represses or decreases the transcription of specific gene sets via binding to a DNA-binding transcription factor at a specific genomic locus, either on its own or as part of a complex. Corepressors often act by altering chromatin structure and modifications. For example, one class of transcription corepressors modifies chromatin structure through covalent modification of histones. A second class remodels the conformation of chromatin in an ATP-dependent fashion. A third class modulates interactions of DNA-bound DNA-binding transcription factors with other transcription coregulators.

Identifier: GO:0003714
Synonyms: transcription co-repressor activity
Parent terms: is a transcription coregulator activity
Aspect: molecular function
Evidence codes: IBA biological aspect of ancestor; IEA electronic annotation; ISS sequence or structural similarity

Genes annotated directly (6):
- DDB_G0272620 (hypothetical protein): enables, IEA
- DDB_G0278015 (UPF0682 family protein): enables, IEA
- rmp (RNA polymerase II subunit 5-mediating protein): enables, ISS; IBA
- DDB_G0274013 (hypothetical protein): enables, IEA
- tcf25 (Nulp1-type basic helix-loop-helix domain-containing protein): enables, ISS
- hira (TUP1-like enhancer of split): enables, ISS

Genes annotated directly: enables, IBA (5):
DDB_G0267732, DDB_G0285057, DDB_G0288747, mybS, sir2D

Genes annotated directly: enables, IEA; IBA (5):
- DDB_G0281045 (paired amphipathic helix containing protein)
- DDB_G0277341 (PHD zinc finger-containing protein)
- DDB_G0284007 (hypothetical protein)
- DDB_G0285389 (prefoldin alpha subunit family protein)
- DDB_G0280261 (hypothetical protein)
